Edema of dorsum of hand
Homo sapiens, DisGeNET, all sources

UMLS: C2732374
Class: Finding

Score 0.1 to 0.3 (9):
- ACTA1 (actin alpha 1, skeletal muscle)
- SERPING1 (serpin family G member 1)
- NEB (nebulin)
- TGM1 (transglutaminase 1)
- ZNHIT3 (zinc finger HIT-type containing 3)
- PLAA (phospholipase A2 activating protein)
- KLHL41 (kelch like family member 41)
- LMOD3 (leiomodin 3)
- KLHL40 (kelch like family member 40)
